Organism: Bos taurus
Source: Gene Ontology annotations
Aspect: molecular function
Evidence codes: IBA biological aspect of ancestor; IEA electronic annotation

Genes annotated directly (1):
- TMT1B: enables, IBA; IEA

GO term: thiol S-methyltransferase activity
Catalysis of the reaction: S-adenosyl-L-methionine + a thiol = S-adenosyl-L-homocysteine + a thioether.
Identifier: GO:0018708
Parent terms: is a S-methyltransferase activity; is a S-adenosylmethionine-dependent methyltransferase activity
